Disease: glioma susceptibility 1
Species: Homo sapiens
Database: GenCC gene-disease validity submissions
Identifier: MONDO:0024498

Genes (1):
- ERBB2 (erb-b2 receptor tyrosine kinase 2): limited (unknown, Labcorp Genetics (formerly Invitae)) PMID:24317180 PMID:24463507
